CHAF1A
Homo sapiens, Harmonizome dataset Pathway Commons Protein-Protein Interactions

chromatin assembly factor 1, subunit A (p150). Chromatin assembly factor I (CAF1) is a nuclear complex consisting of p50, p60 (CHAF1B; MIM 601245), and p150 (CHAF1A) subunits that assembles histone octamers onto replicating DNA in vitro (Kaufman et al., 1995 [PubMed 7600578]).[supplied by OMIM, Mar 2008] (NCBI Entrez Gene Database, 10036)

Link: http://www.ncbi.nlm.nih.gov/gene/10036
Set type: interacting protein
Association: protein-protein associations from low-throughput or high-throughput protein-protein interaction data
Measurement: association by data aggregation

Genes (408):
GSTP1, SSRP1, VAT1, ZNF408, RPS19BP1, LZTR1, SQSTM1, RBM39, ZNF264, RBFOX2, DAXX, UPF2, RPA1, CNOT6, TRIM33, BAZ1B, SNAP29, ZNF569, CHAMP1, PRKACA, H4C6, C2orf69, ILF3, BCL7C, ZNF33A,
IPO4, RPL26, XRCC5, RAN, NOA1, TOP2B, ZNF747, RAD17, NCK1, RNPC3, RAB10, RPS4X, MSH6, ACP2, CPSF6, UBC, RNF2, PAF1, KPNA2, RBBP4, DBF4, H2AC4, NPM1, PRPF31, HEMGN,
GFI1, MARK2, TMPO, NSL1, ZNF585A, ARL8B, CAMSAP3, MYH10, PPP2R5E, ASF1A, RING1, SUMO2, HEY1, PRC1, PPP1R3A, NUCLEOLIN, SERPINE1, ULK2, IPO5, YKT6, TUBA1C, RPL26L1, DCAF12L2, YWHAE, ARL1,
CDK2, INTS1, TNPO1, WIZ, ZNF324B, ZNF195, SMARCB1, MED8, PIK3R1, TMED10, ZFP82, TERF2, PRMT5, PDCD7, CCNA2, FIP1L1, CHD3, CCDC59, ANP32B, H2BC3, HOXC9, SNX3, ZNF649, MSANTD4, FAT1,
RPL11, TAF15, PRKDC, COA5, KIF20B, FLYWCH1, MYL6, NIPBL, RPL35A, SNRPA, RTL9, RPS7, ILF2, NASP, CUL2, XRCC6, EIF5B, MAP7D2, IGF2BP2, NINL, SEC16A, GCN1, SMARCE1, PCNA, SMARCA4,
TOB2, SMARCC1, KRI1, HMGB1, RAB23, DNAJC9, MZT2B, ADNP, SUPT6H, SUV39H1, MBD1, PCBD2, ZNF768, SNRNP35, BCL7A, YIPF1, RIF1, RPRD1A, CNOT12, CBX3, H2AC7, DTNA, PDCD6, AURKB, ELP4,
DSN1, ACTR1A, ZBED4, SCAI, CNOT6L, RAE1, FMN1, CEP350, SGO1, ZNF566, TFCP2, SCML2, MED30, ZNF552, PPP2CA, BET1, PPIL1, TXN, AGL, TCERG1, SMARCD1, ZNF302, SEPTIN9, PHC2, GNL3,
KPNA4, WRN, LTV1, SMARCA5, FYN, ZNF620, POGZ, PLCG1, POLD1, BPTF, NEFM, TIA1, RPS11, DNMT1, SUZ12, HMGB2, PRPF19, MKI67, MAP7D3, TIMM44, CEP135, AHDC1, NONO, TNPO2, TF,
TUBB, MIS12, ZNF688, SET, RPS27, ZNF764, CDC7, H1-2, BACH1, RAB8B, CDC23, HSP90AA1, BCAS2, IGF2BP1, UPF1, ASF1B, CDC42, ZNF773, NUP155, CCDC148, PARP1, C1orf35, FIS1, WNK1, HOXA9,
DACT1, MAU2, BRWD1, CBX5, ZNF585B, ARCN1, CTPS1, LSM2, TIMM50, ZNF227, TOPAZ1, LSM14A, TOPBP1, VDR, NACA, SRP19, CHAF1B, ZMYM4, COL1A1, WDR48, COX5B, RBBP7, TP53, WDR41, NLN,
RCBTB1, NUMA1, PPP2CB, ANAPC10, ESS2, EHMT1, SUMO1, H3-3A, ZNF45, H3C15, RAB1A, INCENP, RPS10, LENG1, ZNF724, ASH2L, RPS9, KNL1, ACTB, RPS14, PRMT1, RAC3, CELF2, ZMYM3, GFAP,
NCOR1, PMF1, ZNF460, ZMAT5, MAZ, GTSE1, NUP50, BARD1, ZNF462, LRIF1, HOXC8, RPL5, SACK1D, HIKESHI, SNRPE, H2AZ2, PPP2R5A, CFL1, IPO8, DAZAP1, H1-10, PRR14, LAS1L, H3C2, DDX41,
UBR7, NARF, ZNF274, ZNF324, DES, PABPC1, H1-3, CLASP1, ZNF518A, XPC, RBM3, NCOR2, KPNA3, ZNF625, XPO1, SSB, ACTL6A, YWHAB, SMARCA2, ALYREF, ANP32A, H3-4, CBX1, CDCA8, DYNLL2,
SEC24B, CBX6, THOC2, CSE1L, H2BC7, HAT1, TRIP11, PTBP3, GTF2I, H1-4, DNAJA2, AP3B1, ABL1, SUMO3, CHD4, RPL30, SF3B5, SKA3, GNL3L, YWHAZ, LDHB, ZFP1, MSX1, CEP55, RPS3,
SUV39H2, TARDBP, SENP7, GIPC1, GATAD2A, MYL12A, ZNF280D, CENPA, ZNF483, TOB1, MOV10, YWHAG, TUT4, PLS3, CNOT1, ZNF689, IER3IP1, KLF16, HMMR, SSBP1, HNRNPA1, ZNF829, SRI, POLR2A, YBX1,
RLF, HOXB9, DMAP1, SETDB1, SUPT16H, ADNP2, ESF1, SMARCC2, SSH1, RPL38, TNRC6C, RPS28, ERCC6L2, TRIM28, MARCKS, ZNF33B, EHMT2, YWHAQ, IGF2BP3, RABAC1, ZNF568, UBE2O, KHDRBS1, TUBA1A, ARID1A,
ZNF8, XPO5, EIF3C, SIRT7, CAD, BLM, ANXA2, RER1
